Transcription factor: KLF15 (KLF transcription factor 15)
Species: Homo sapiens
Database: ChEA3 tissue library, cervix
Content: genes co-expressed with the factor in samples of this tissue

Co-expressed genes (300):
TSPOAP1, CACNA1D, KLK7, RP5-928E24.4, ENPP1, ANKRD13D, ADAM5, ZNF286B, F8A2, RP11-349N19.2, IRX2, TBR1, FOXJ1, IPO8P1, ADAMTS18, ZNF385D, HTATSF1P1, SARDH, GCM1, ANK3, GLDN, NIFKP4, RP11-1021N1.1, AC005086.2, RP11-350G24.2,
PAK5, RPS3AP46, RPSAP6, RP11-266L9.1, ZNF683, CD3G, HABP2, MYO3B, ZNF333, POU2F3, CT45A8, AC013470.6, CPEB1, RP11-788M5.3, MYADML, LRRC4C, RP11-638L3.4, CT45A9, ZBTB20, DNAJB5P1, RNF5P1, OR2A2, KRT18P36, SLC26A4, ATP5MC2P4,
MSX1, SERAC1, HMGN1P16, AC008686.1, RP1-203P18.1, BCLAF1P2, LLNLF-187D8.1, SIX3, PDE11A, CBX3P9, GAPDHP68, PDILT, CTD-3105H18.18, TRIM67, RP11-820K3.2, RP11-475E11.9, AC083899.1, SHANK1, HMGB3P24, BTBD7P1, PPARA, CACNA1E, ITPRIPL1, KLHDC1, ITGAD,
CTD-2062F14.2, EMCN, AC091493.1, AC000367.1, TPI1P1, KLK2, LYPD4, RP11-154D6.2, ZNF792, MS4A10, NTNG2, RP4-569D19.5, NEUROD1, RPS2P45, SLC25A48, FBXL17, ADRB1, GNRHR2P1, GLRA1, PSG2, CELF5, MTX1LP, CTD-2521M24.13, GRIA4, MEMO1,
ASPRV1, ZNF284, DPP6, RP11-483G21.3, NKX3-1, ABC7-42418200C9.1, PPIL6, SLC35G5, USP27X, FAM184B, FILIP1, ELAVL3, SHROOM1, SPATA4, RND2, FKBP9P1, NOVA1, NOVA2, ARHGAP44, ZSCAN4, RPL7AP66, GNG3, CDKL1, GDF5, AMER3,
USF1, OPRK1, COMP, GPM6B, ICA1L, CALHM1, GPR35, ZNF66, FOXP2, KCNMB4, STK31, RSPH10B2, DOK2, DCLRE1C, UBTFL11, PAX5, RP11-325O24.5, ATP8A2, PER2, FAM124A, ZNF483, PPIAL4G, H2BC26, RP11-451G4.2, HMGN1P14,
AC004386.4, MIR9-1HG, RSPH10B, ERBB3, RP5-994D16.11, MOGAT3, RHD, MED15P9, IL1RAPL1, ABC13-48559800H2.1, UNGP1, OR8B7P, RP11-29H23.5, RP11-362F19.2, TCEANC, RND1, ANKS4B, SYCE1L, AFMID, MIGA1, KLHL30, DPF3, AC002310.17, CDH9, PRR15L,
TIPE1, KCNT1, GNPTAB, LMO3, CACNA1A, POPDC2, NUDT4B, NUDT4P2, GFAP, MAST3, CT55, CFAP157, RP1-34L19.1, ZNF688, CDH4, RAB12, MS4A4E, NPAS3, FAM27E3, LRRC37A, PIGX, SHOX, GPLD1, FAM76A, CELF4,
RIPPLY3, DAW1, LIN52, ADCYAP1R1, RP11-680E19.1, SCRG1, AC074141.3, CTC1, FAM234B, SRGAP2B, TPSB2, HNF1B, FBXO24, SFI1, RNF122, LRRC19, RP11-717K11.2, DLX6, PODNL1, SUZ12P1, CNDP1, CNR2, CTD-2165H16.3, ASGR1, CDH7,
SYCP3, AP1M1, TRPM8, FGF8, GSDMA, TLCD2, CCL26, RP11-288C17.1, FOXB1, FAM110D, SLC22A2, ODAD1, MUC17, MAPKBP1, DHRS1, U2AF1L4, ZSWIM1, EMX2, IBA57, CDC42SE1, RSRC1, PPIE, FBXW10B, B3GNT7, DNAH2,
SLC18A1, GBP1P1, ELAPOR1, RP11-628J14.1, SCUBE1, DAPL1, LRRC74B, CEBPZOS, BROX, ALG14, ZC2HC1C, BTN3A2, VAMP2, NEDD9, BAG4, RGS9, VRK3, SLC2A4, SLC36A3, RIMKLBP1, SLC41A2, CRPPA, KB-1980E6.2, STRIP2, FAM149A,
RP11-24B13.2, ZNF570, WBP2NL, DOK1, PMF1-BGLAP, RP11-345J4.3, SLC60A2P1, OR7E126P, ARIH1, CEP41, CTNNA2, ZNF578, IL12RB1, PDLIM2, RP11-354K4.1, CNGB1, TRIM72, PCDHGB6, KLHL34, AC002429.5, ICAM2, C9orf78, CNKSR2, CH507-9B2.1, MDGA2
